dUDP biosynthetic process
Canis lupus familiaris, Gene Ontology annotations

The chemical reactions and pathways resulting in the formation of dUDP, deoxyuridine diphosphate (2'-deoxy-5'-uridylyl phosphate).

Identifier: GO:0006227
Synonyms: dUDP anabolism; dUDP biosynthesis; dUDP formation; dUDP synthesis
Parent terms: is a deoxyribonucleoside diphosphate biosynthetic process; is a pyrimidine deoxyribonucleoside diphosphate biosynthetic process; is a pyrimidine deoxyribonucleotide biosynthetic process; is a dUDP metabolic process
Aspect: biological process
Evidence codes: IBA biological aspect of ancestor; IEA electronic annotation

Genes annotated directly (2):
- CMPK2 (cytidine/uridine monophosphate kinase 2): involved in, IBA; IEA
- DTYMK (deoxythymidylate kinase): involved in, IBA; IEA
